Organism: Mus musculus
Source: miEAA, GO Annotations indirect mature

microRNAs (1):
mmu-miR-21a-5p

microRNA set: positive regulation of phosphatidylserine exposure on apoptotic cell surface (GO:1905782)
